Set: PMC3844397-1479-5876-11-198-S9.xlsx-Top Genes Down PDX-Unnamed 2
Species: Homo sapiens
Database: Enrichr library Rummagene signatures
Study: PMC3844397
Set type: gene sets mined from supplementary tables of open-access papers
Resource: https://rummagene.com/

Labelled down (552):
BCAP31, NUP160, VGLL3, RB1, PGM2, PATJ, PPP1CB, CREG1, TDP2, ASAH1, FGL2, CAV2, ALG13, MS4A4E, B3GNT2, JUP, ANKIB1, STAT1, IFI44L, ZNG1B, STK17B, TNKS2, EXOC5, GLO1, EEF2,
PCDH7, DMAC1, DDX60, RHNO1, C5AR1, KARS1, CCN1, TBL1XR1, COL6A3, RAB2A, CDH1, F2RL1, CCL2, SULF1, HSP90AA4P, MANEA, PLAGL1, TJP2, COL4A1, MAF, SELENOP, FBXW2, SOCS3, GBP3, STAU1,
DERL1, TMEM14B, CLIC4, HLA-DQB2, EIF4H, TVP23C, UBXN4, MPZL2, ATP5MF, EDNRA, GUK1, SPON1, HYCC1, LAMP2, DIMT1, USP53, LILRA4, LIG4, ITGB8, TSPAN31, TCIM, PHLDA2, LILRA6, NT5C2, LILRB1,
SOD2, C1D, STK3, A2M, TAF1D, PRDX2, LYSMD3, EIF1AY, ZNG1C, SCAMP1, SET, CD59, ITGA6, WTAP, DDX18, ATF1, WSB2, ZNG1E, CXCL11, EBAG9, LYZ, CTSS, CXCL13, BAG5, ATAD2,
FBXL5, TMEM14EP, SHPRH, PMAIP1, LIN7C, SUDS3, DENR, DARS1, LCP2, TPM1, STAM2, SAMSN1, EFR3A, MTM1, STMP1, LHFPL6, GTF2A1, DCN, PCNX4, IFITM3, CCT6A, GBP1, RSL24D1, CISD2, TMEM14A,
SAMHD1, SSR1, GSKIP, CETN2, PNPLA8, AHR, CREM, LILRA2, CCL3L3, TTC3, RAB28, CD52, ATP6V0E1, RGS5, IFI27L1, SCOC, DMXL1, ASPH, ATMIN, HTATIP2, SLC16A1, NID1, MRPS10, BTBD1, ATP6AP2,
GCLM, DNAJB14, CDKN2B, NUP43, SNX16, BLZF1, CASP1, ERBB3, GPR183, SPTLC1, IFNGR1, ACTN1, RNASE6, ANXA4, TMEM87B, MIGA1, PAFAH1B2, PCMTD1, C1S, GLT8D1, RACGAP1, HLA-DQB1, PRKAR1A, SUCLA2, LRP11,
PTPN22, TIMM17A, PEBP1, NDUFA5, GNB4, PPIF, NIPSNAP3B, GAS1, SEC23B, NOP58, CCL4, SLC15A4, KTN1, ABCE1, GASK1B, KRT14, RPA1, EIF5B, NMD3, SLC39A6, COX11, RNF6, CD69, POSTN, YES1,
RAB4A, CHMP2B, FOXN3, DCTN4, LILRB5, SETSIP, PHACTR2, SSR3, MT-CO1, TAX1BP1, CLU, F2R, GBP2, PGGT1B, ANP32CP, ZNF260, NNMT, PNMA1, SRFBP1, COMMD10, CDC50A, TGFBI, SGTB, IL18, SLC35F5,
ECT2, PGK1, AGPS, SH3YL1, LGMN, CCL3, SERPINB1, TANK, ASCC3, BAZ1A, ALDOA, TFPI, CRY1, GIMAP1, CD74, CDKN2A, LINS1, ACSL4, SEC23A, ETS2, OTUD6B, TCEA1, DNAJC10, ARL6IP6, DCK,
CHORDC1, HLA-DRA, RGS1, NDUFA13, GIMAP6, SRP72, TOP2A, PTK6, CTSC, AQP3, CD164, FAHD1, HIGD1A, ELOVL4, POMP, CALCRL, TMEM69, BUB3, TMEM165, IFI27, AIDA, RECQL, IFIT1B, MFN1, DSTN,
DEGS1, RBM48, AZI2, GREM1, ME1, PLTP, FAM162A, SOWAHC, EPB41L3, LRRFIP1, PFDN4, PHAX, TCFL5, HSPB1, LEPR, C1QC, RAB18, NEK7, FOS, YAP1, ADK, DLAT, RBIS, CCL4L2, IGFBP7,
CCDC186, CCT2, VCAN, COL15A1, TNFSF10, PRSS23, LYPLA1, KCTD12, MBD4, NEFL, PTK2, RNFT1, PLSCR1, MRPS15, ATP5MJ, GNA13, NUDT19, CBR1, ARHGAP18, ANKRD9, SKIC3, NOL8, CCL3L1, FN1, CRK,
IFT74, VBP1, TMED7, CLDN12, FAR1, RNF168, HSPA13, MAP3K20, TMEM14DP, ADGRL4, MAFF, GFM1, ECHDC1, ITGB1, H2BC13, XRN1, NET1, RSAD2, TVP23B, NAP1L1, CDC42, MRPS21, DEK, SMC4, GJB2,
CHI3L1, RANBP6, APLP2, TWSG1, OXR1, LUM, FDX1, ZNG1A, TRAPPC13, XPOT, NUP50, KRT16, TMEM267, SIKE1, CHMP5, TAF2, IARS2, MOB1A, DSG3, DNAJB6, SRGN, MMUT, EDEM3, TMEM64, LEPROT,
PRELID3B, MAD2L1, UBE2J1, TMEM14C, NIPSNAP3A, KCTD20, PRNP, SERINC3, YWHAQ, BCAP29, CD2AP, SMAD5, LIMS1, BNIP3, TTC22, SLC25A43, SARNP, PLK2, CCN2, OAT, TFEC, PPM1B, MS4A4A, UBQLN1, MFSD1,
TMED7-TICAM2, COL1A2, MSR1, CBX3, COL1A1, NIP7, CD14, DNM1L, MICU2, ISCA1, DNAJB9, PTPRC, ZNF846, GIMAP7, WWP1, F2RL2, MET, CEP57, MCL1, MDM2, PYHIN1, GNG2, CCL4L1, RPS25, MRPS28,
COL3A1, CALHM6, RBM3, TVP23C-CDRT4, PAM, MAGT1, RPL29, COX7B, FRMD6, PPHLN1, ZCCHC7, SDHD, MRPL36, ZFAND1, LRRC40, LARP4, RPL15, PLA2G4A, GHITM, PSAP, TCAF1, NOL7, CD55, ANP32A, MRPL19,
BNIP2, SSB, ATL3, RGS13, EID1, WWTR1, IFIT1, ESYT2, UFL1, TMOD3, SPAST, HNMT, AK3, SERPINA1, IFIT2, PPP4R3B, GDI2, IL6ST, ELK4, MNDA, CUL4A, PPIL4, CSGALNACT2, API5, B3GALNT2,
HSP90AA1, EPAS1, MTDH, GORAB, ANXA5, LSM5, SLC25A24, PRRC1, EIF1AX, LY96, PEX13, TRUB1, OSTM1, IFIT3, IL1R1, FAM241A, TMEM135, CHAC2, JCHAIN, CA2, HMGN1, MPP7, ARHGDIB, UBA6, UBLCP1,
CLIP1, GPNMB, CLEC7A, SRP9, SPP1, EPS15, NARS1, DCPH1, GPM6B, CMPK1, FBXO5, UBAP2, SMIM15, LILRA3, MRS2, CALM1, SEMA3C, HYCC2, REST, YIPF5, MMP12, ARL5A, SERPINB5, PPM1K, ACTR2,
TMEM230, ZNG1F, GRN, ASPN, PIK3C2A, LILRB2, CCL18, MMP1, ANO6, NABP1, SLAMF8, SFN, COMMD8, ST8SIA4, MAP7, THUMPD1, LILRA1, IFITM2, PKIB, IFI27L2, CCL5, H1-10, LAPTM4A, REEP3, RIN2,
RIOK3, COL11A1
